Relations of Homo sapiens ICMT in curated interaction databases, through Pathway Commons

ICMT interacts with APEX1 (BioGRID) [PMID 28986522]; AQP3 (BioGRID) [PMID 33961781]; AQP6 (IntAct/BioGRID) [PMID 32296183]; ARL13B (IntAct/BioGRID) [PMID 32296183]; ARMC8 (BioGRID) [PMID 29911972]; CANX (IntAct/BioGRID) [PMID 29568061]; CCDC47 (BioGRID) [PMID 35271311]; CCNF (BioGRID) [PMID 36114006]; CDC34 (BioGRID) [PMID 29564676]; CLN6 (IntAct) [PMID 30177828]; CLUAP1 (BioGRID) [PMID 29615496]; CUL3 (BioGRID) [PMID 35563538]; DUSP1 (BioGRID) [PMID 27432908]; DUSP28 (BioGRID) [PMID 27432908]; ELAVL1 (BioGRID) [PMID 19322201]; ELK1 (IntAct/BioGRID) [PMID 31980649]; FAM120C (BioGRID) [PMID 29395067]; FFAR1 (BioGRID) [PMID 33961781]; GCA (IntAct/BioGRID) [PMID 28514442, 33961781]; GPR182 (BioGRID) [PMID 33961781]; GPR45 (BioGRID) [PMID 33961781]; HRAS (HPRD) [PMID 12750467]; HSD3B7 (BioGRID) [PMID 34079125]; INS (BioGRID) [PMID 32457219]; JAGN1 (IntAct/BioGRID) [PMID 32296183].
ICMT interacts with KCNJ6 (IntAct/BioGRID) [PMID 32296183]; LRRC25 (BioGRID) [PMID 33961781]; MFSD4A (BioGRID) [PMID 33961781]; MUC1 (IntAct/BioGRID) [PMID 32296183]; NAAA (BioGRID) [PMID 33961781]; OXSR1 (IntAct/BioGRID) [PMID 28514442, 33961781]; PCCA (IntAct/BioGRID) [PMID 28514442, 33961781]; PDZK1IP1 (IntAct/BioGRID) [PMID 32296183]; PLEKHA4 (BioGRID) [PMID 31091453]; PPM1E (IntAct/BioGRID) [PMID 28514442]; PRKCB (IntAct/BioGRID) [PMID 31980649]; RAC1 (HPRD) [PMID 12006387]; RAC2 (BioGRID/HPRD) [PMID 9614111]; RAD51D (IntAct/BioGRID) [PMID 28514442, 33961781]; RELL1 (BioGRID) [PMID 33961781]; RHOA (BioGRID/HPRD) [PMID 9614111]; RNF19B (IntAct/BioGRID) [PMID 32296183]; RNF4 (BioGRID) [PMID 29180619]; RPN1 (BioGRID) [PMID 34079125]; RPS6KA1 (BioGRID) [PMID 31678930]; SLC2A1 (BioGRID) [PMID 33961781]; SPRTN (BioGRID) [PMID 33567341]; STXBP3 (IntAct/BioGRID) [PMID 28514442, 33961781]; TMEM41B (BioGRID) [PMID 30352685]; TRIM25 (BioGRID) [PMID 29117863].
ICMT interacts with TRIM32 (IntAct/BioGRID) [PMID 32296183]; UBQLN2 (BioGRID) [PMID 33277362]; VIPR1 (BioGRID) [PMID 33961781]; VIPR2 (BioGRID) [PMID 33961781].